mono-ADP-D-ribose binding
Bos taurus, Gene Ontology annotations

Binding to monomeric ADP-D-ribose, an ADP-aldose having ribose as the aldose fragment.

Identifier: GO:0072571
Synonyms: mADPr binding
Parent terms: is a ADP-D-ribose binding
Aspect: molecular function
Evidence codes: IEA electronic annotation

Genes annotated directly (1):
- TRPM2 (transient receptor potential cation channel subfamily M member 2): enables, IEA
